# DNA double-strand break processing involved in repair via single-strand annealing

Organism: Caenorhabditis elegans
Source: Gene Ontology annotations
Aspect: biological process
Evidence codes: IBA biological aspect of ancestor; IDA direct assay

The 5' to 3' exonucleolytic resection of the DNA at the site of the break to form a 3' single-strand DNA overhang that results in the repair of a double strand break via single-strand annealing.

Genes annotated directly (2):
- com-1 (DNA endonuclease activator Ctp1 C-terminal domain-containing protein): involved in, IBA
- helq-1 (Helicase POLQ-like): involved in, IDA PMID:34880204; IBA

Identifier: GO:0010792
Parent terms: is a DNA double-strand break processing; part of double-strand break repair via single-strand annealing
